Organism: Gallus gallus
Source: Gene Ontology annotations
Aspect: biological process
Evidence codes: IBA biological aspect of ancestor; IEA electronic annotation

Genes annotated directly (8):
- A0A8V0ZUU8: involved in, IEA
- AKAP8 (A-kinase anchor protein 8-like): involved in, IBA
- AKAP8L (A-kinase anchoring protein 8 like): involved in, IBA; IEA
- LOC101747338 (PHD finger protein 13-like): involved in, IBA
- NCAPG2 (non-SMC condensin II complex subunit G2): involved in, IEA
- NUSAP1 (nucleolar and spindle associated protein 1): involved in, IBA
- PHF13 (PHD finger protein 13): involved in, IBA; IEA
- SMC4 (structural maintenance of chromosomes 4): involved in, IBA; IEA

Genes annotated directly: involved in, IEA; IBA (5):
NCAPD2, NCAPD3, NCAPG, NCAPH, SMC2

GO term: mitotic chromosome condensation
The cell cycle process in which chromatin structure is compacted prior to and during mitosis in eukaryotic cells.
Identifier: GO:0007076
Parent terms: is a chromosome condensation; is a mitotic cell cycle process; part of mitotic sister chromatid segregation
